# CAPAN2 PANCREAS

Organism: Homo sapiens
Source: Enrichr library Cancer Cell Line Encyclopedia
Set type: genes highly expressed in a cancer cell line relative to other lines
Resource: https://portals.broadinstitute.org/ccle/home

Genes (95):
- ITGB6 (integrin subunit beta 6)
- CNGA1 (cyclic nucleotide gated channel subunit alpha 1)
- LOC730091
- LOC100133311
- B3GALT5 (beta-1,3-galactosyltransferase 5)
- IVL (involucrin)
- MMRN2 (multimerin 2)
- ALOX12P2 (arachidonate 12-lipoxygenase pseudogene 2)
- FUT2 (fucosyltransferase 2 (H blood group))
- COX6B2 (cytochrome c oxidase subunit 6B2)
- MVD (mevalonate diphosphate decarboxylase)
- UBD (ubiquitin like modifier D)
- LOXL4 (lysyl oxidase like 4)
- CDON (cell adhesion associated, oncogene regulated)
- LRRN1 (leucine rich repeat neuronal 1)
- TFF2 (trefoil factor 2)
- FOXL1 (forkhead box L1)
- POU2F3 (POU class 2 homeobox 3)
- TXK (TXK tyrosine kinase)
- FGF3 (fibroblast growth factor 3)
- ADAM28 (ADAM metallopeptidase domain 28)
- LOC643783
- TNNI2 (troponin I2, fast skeletal type)
- SYT8 (synaptotagmin 8)
- HYAL4 (hyaluronidase 4)
- KLK8 (kallikrein related peptidase 8)
- LEMD1 (LEM domain containing 1)
- CFAP126 (cilia and flagella associated protein 126)
- ESAM (endothelial cell adhesion molecule)
- TSPAN18 (tetraspanin 18)
- C4orf36 (chromosome 4 open reading frame 36)
- SLC26A9 (solute carrier family 26 member 9)
- IL23A (interleukin 23 subunit alpha)
- CHST6 (carbohydrate sulfotransferase 6)
- C11orf71 (chromosome 11 open reading frame 71)
- MILR1 (mast cell immunoglobulin like receptor 1)
- WBP2NL (WBP2 N-terminal like)
- SNCG (synuclein gamma)
- LOC100506797
- OOEP (oocyte expressed protein)
- CRCT1 (cysteine rich C-terminal 1)
- KCP (kielin cysteine rich BMP regulator)
- WNT10A (Wnt family member 10A)
- NEURL3 (neuralized E3 ubiquitin protein ligase 3)
- FANK1 (fibronectin type III and ankyrin repeat domains 1)
- ICMT-DT (ICMT divergent transcript)
- IFT172 (intraflagellar transport 172)
- KLK6 (kallikrein related peptidase 6)
- VSTM2L (V-set and transmembrane domain containing 2 like)
- HKDC1 (hexokinase domain containing 1)
- DRC12 (dynein regulatory complex subunit 12 homolog)
- MIR4500HG (MIR4500 host gene)
- MSLN (mesothelin)
- GUCY1B2 (guanylate cyclase 1 soluble subunit beta 2 (pseudogene))
- LOC84989
- AQP5 (aquaporin 5)
- FGF19 (fibroblast growth factor 19)
- LOC285943
- ADGRF1 (adhesion G protein-coupled receptor F1)
- AMPD3 (adenosine monophosphate deaminase 3)
- KRABD1 (KRAB domain containing 1)
- MIA2 (MIA SH3 domain ER export factor 2)
- TGM2 (transglutaminase 2)
- TMEM53 (transmembrane protein 53)
- MYH16 (myosin heavy chain 16)
- LOC100507086
- CATSPER1 (cation channel sperm associated 1)
- IFITM10 (interferon induced transmembrane protein 10)
- EPB41L4A (erythrocyte membrane protein band 4.1 like 4A)
- AK7 (adenylate kinase 7)
- SULT2B1 (sulfotransferase family 2B member 1)
- HACL2 (2-hydroxyacyl-CoA lyase 2)
- LOC100506484
- RHBDL2 (rhomboid like 2)
- TMPRSS5 (transmembrane serine protease 5)
- PPP1R36 (protein phosphatase 1 regulatory subunit 36)
- CXCR6 (C-X-C motif chemokine receptor 6)
- RARRES1 (retinoic acid receptor responder 1)
- SLC15A1 (solute carrier family 15 member 1)
- BCO2 (beta-carotene oxygenase 2)
- ALS2CL (ALS2 C-terminal like)
- PHACTR3 (phosphatase and actin regulator 3)
- CHST4 (carbohydrate sulfotransferase 4)
- PKD1L2 (polycystin 1 like 2 (gene/pseudogene))
- SYCE1L (synaptonemal complex central element protein 1 like)
- MMP28 (matrix metallopeptidase 28)
- HCAR1 (hydroxycarboxylic acid receptor 1)
- UPK3B (uroplakin 3B)
- VSIR (V-set immunoregulatory receptor)
- DNAH3 (dynein axonemal heavy chain 3)
- LINC00615 (long independently transcribed non-coding RNA 615)
- MGC16075
- MMEL1 (membrane metalloendopeptidase like 1)
- LOC100507364
- APOBEC1 (apolipoprotein B mRNA editing enzyme catalytic subunit 1)
